Gene set: SCG3
Species: Homo sapiens
Database: Harmonizome dataset Pathway Commons Protein-Protein Interactions
Description: secretogranin III. The protein encoded by this gene is a member of the chromogranin/secretogranin family of neuroendocrine secretory proteins. Granins may serve as precursors for biologically active peptides. Some granins have been shown to function as helper proteins in sorting and proteolytic processing of prohormones; however, the function of this protein is unknown. Two transcript variants encoding different isoforms have been found for this gene. [provided by RefSeq, Sep 2009] (NCBI Entrez Gene Database, 29106)
Link: http://www.ncbi.nlm.nih.gov/gene/29106
Set type: interacting protein
Association: protein-protein associations from low-throughput or high-throughput protein-protein interaction data
Measurement: association by data aggregation

Genes (3):
CHGA, DNM1L, LYN
